# positive regulation of filamentous growth of a population of unicellular organisms in response to pH

Organism: Candida tropicalis MYA-3404
Source: Gene Ontology annotations
Aspect: biological process
Evidence codes: IEA electronic annotation

Any process that activates or increases the frequency, rate or extent of filamentous growth of a population of unicellular organisms in response to pH.

Genes annotated directly: acts upstream of or within, IEA (5):
HGC1, FLO8, CYR1, HDA1, NDT80

Further genes annotated to more specific terms (16):
- GCN4 (amino acid starvation-responsive transcription factor)
- SRV2 (adenylate cyclase-binding protein)
- UME6 (Zn(II)2Cys6 transcription factor UME6)
- SSK1 (mitogen-activated protein kinase kinase kinase)
- CCN1 (Ccn1p)
- SWI1 (Swi1p)
- SRR1 (Srr1p)
- GPA2 (guanine nucleotide-binding protein subunit alpha)
- SNF2 (SWI/SNF catalytic subunit)
- MSS11 (Mss11p)
- CPH2 (Cph2p)
- BMH1 (14-3-3 family protein)
- VPS11 (tethering complex subunit)
- CBK1 (serine/threonine protein kinase)
- SIT4 (type 2A-related serine/threonine-protein phosphatase)
- ASH1 (DNA-binding transcription repressor)

Identifier: GO:1900743
Synonyms: up regulation of filamentous growth of a population of unicellular organisms in response to pH; up-regulation of filamentous growth of a population of unicellular organisms in response to pH; upregulation of filamentous growth of a population of unicellular organisms in response to pH
Parent terms: is a positive regulation of response to stimulus; is a positive regulation of filamentous growth of a population of unicellular organisms; is a regulation of filamentous growth of a population of unicellular organisms in response to pH
Regulates: positively regulates filamentous growth of a population of unicellular organisms in response to pH
Child terms with annotated genes: positive regulation of filamentous growth of a population of unicellular organisms in response to neutral pH (17)
